POU5F1
Homo sapiens, miEAA, miRTarBase mature

microRNAs (12):
hsa-miR-412-3p, hsa-miR-6734-3p, hsa-miR-6754-3p, hsa-miR-145-5p, hsa-miR-642a-5p, hsa-miR-7158-3p, hsa-miR-34a-5p, hsa-miR-128-3p, hsa-miR-1470, hsa-miR-203b-3p, hsa-miR-335-5p, hsa-miR-4667-3p
